Organism: Rattus norvegicus
Source: Alliance of Genome Resources disease annotations
Evidence codes: IEA electronic annotation

Associated genes (2):
- Grhl3 (grainyhead-like transcription factor 3): implicated via orthology, IEA based on GRHL3 (Hsa), Grhl3 (Mmu)
- Irf6 (interferon regulatory factor 6): implicated via orthology, IEA based on IRF6 (Hsa), Irf6 (Mmu)

Disease: Van der Woude syndrome
A syndrome characterized by the combination of lower lip pits, cleft lip with or without cleft palate and cleft palate alone.
Identifier: DOID:0060239
Synonyms: Cleft lip and-or palate with mucous cysts of lower lip; Lip pit syndrome; LPS; PIT; VDWS
Parent terms: is a syndrome; is a cleft palate; is a Cysts; is a Multiple Abnormalities; is a cleft lip
